Organism: Mus musculus
Source: Gene Ontology annotations
Aspect: molecular function
Evidence codes: IBA biological aspect of ancestor; IEA electronic annotation; ISO sequence orthology

Genes annotated directly (6):
- Tas2r122: enables, IEA; IBA
- Tas2r126: enables, IEA
- Tas2r131: enables, IEA
- Tas2r134: enables, IEA; IBA
- Tas2r135: enables, IEA
- Tas2r143: enables, IEA; IBA

Genes annotated directly: enables, IEA; IBA; ISO (24):
Tas2r124, Tas2r129, Tas2r117, Tas2r113, Tas2r121, Tas2r138, Tas2r136, Tas2r123, Tas2r144, Tas2r110, Tas2r115, Tas2r119, Tas2r118, Tas2r108, Tas2r130, Tas2r109, Tas2r140, Tas2r102, Tas2r103, Tas2r125, Tas2r116, Tas2r137, Tas2r139, Tas2r120

Genes annotated directly: enables, IEA; ISO (5):
Tas2r104, Tas2r105, Tas2r106, Tas2r107, Tas2r114

GO term: bitter taste receptor activity
Combining with soluble bitter compounds to initiate a change in cell activity. These receptors are responsible for the sense of bitter taste.
Identifier: GO:0033038
Parent terms: is a taste receptor activity
